PD181961
Homo sapiens, Probes & Drugs

Targets (5):
- ADRA2A (adrenoceptor alpha 2A): biochemical pActivity 6.16
- ADRA2B (adrenoceptor alpha 2B): biochemical pActivity 6.16
- ADRA2C (adrenoceptor alpha 2C): biochemical pActivity 6.16
- HTR2A (5-hydroxytryptamine receptor 2A): biochemical pActivity 5.63
- HTR2C (5-hydroxytryptamine receptor 2C): biochemical pActivity 5.96
